Organism: Bos taurus
Source: Gene Ontology annotations
Aspect: biological process
Evidence codes: IEA electronic annotation

Genes annotated directly (1):
- OTC: involved in, IEA

GO term: ornithine metabolic process
The chemical reactions and pathways involving ornithine, an amino acid only rarely found in proteins, but which is important in living organisms as an intermediate in the reactions of the urea cycle and in arginine biosynthesis.
Identifier: GO:0006591
Synonyms: ornithine metabolism
Parent terms: is a non-proteinogenic amino acid metabolic process
Child terms with annotated genes: L-ornithine catabolic process (1)
